GO term: 4-hydroxyphenylpyruvate dioxygenase activity
Species: Canis lupus familiaris
Database: Gene Ontology annotations
Description: Catalysis of the reaction: 4-hydroxyphenylpyruvate + O2 = homogentisate + CO2.
Identifier: GO:0003868
Parent terms: is a oxidoreductase activity, acting on single donors with incorporation of molecular oxygen, incorporation of two atoms of oxygen
Aspect: molecular function
Evidence codes: IEA electronic annotation

Genes annotated directly (2):
- HPD (4-hydroxyphenylpyruvate dioxygenase): enables, IEA
- HPDL (4-hydroxyphenylpyruvate dioxygenase like): enables, IEA
